Organism: Drosophila melanogaster
Source: FlyEnrichr library GO Biological Process 2018
Set type: genes annotated to a Gene Ontology biological process

Genes (10):
- aPKC (atypical protein kinase C)
- DCTN1-p150 (Dynactin 1, p150 subunit)
- Dhc64C (Dynein heavy chain 64C)
- ds (dachsous)
- dsh (dishevelled)
- fj (four-jointed)
- ft (fat)
- fz (frizzled)
- scrib (scribble)
- yrt (yurt)

Set: establishment of epithelial cell apical/basal polarity (GO:0045198)
